PLSCR5 (Homo sapiens): relations recorded in curated interaction databases

PLSCR5 interacts with AMBRA1 (BioGRID) [PMID 33961781]; TTC1 (BioGRID) [PMID 33961781].